Organism: Homo sapiens
Source: miEAA, GO Annotations indirect mature

microRNAs (3):
hsa-miR-148b-3p hsa-miR-26b-5p hsa-miR-197-3p

microRNA set: positive regulation of presynaptic membrane organization (GO:1901631)
